CD59
Homo sapiens, Harmonizome dataset Pathway Commons Protein-Protein Interactions

CD59 molecule, complement regulatory protein. This gene encodes a cell surface glycoprotein that regulates complement-mediated cell lysis, and it is involved in lymphocyte signal transduction. This protein is a potent inhibitor of the complement membrane attack complex, whereby it binds complement C8 and/or C9 during the assembly of this complex, thereby inhibiting the incorporation of multiple copies of C9 into the complex, which is necessary for osmolytic pore formation. This protein also plays a role in signal transduction pathways in the activation of T cells. Mutations in this gene cause CD59 deficiency, a disease resulting in hemolytic anemia and thrombosis, and which causes cerebral infarction. Multiple alternatively spliced transcript variants, which encode the same protein, have been identified for this gene. [provided by RefSeq, Jul 2008] (NCBI Entrez Gene Database, 966)

Link: http://www.ncbi.nlm.nih.gov/gene/966
Set type: interacting protein
Association: protein-protein associations from low-throughput or high-throughput protein-protein interaction data
Measurement: association by data aggregation

Genes (387):
IL13RA2, FLNB, PDCD6, PLD2, TAOK2, SVIL, RPL18A, DBN1, NEXN, SYP, LUZP1, SLC6A1, ABCC4, CD2, RPL30, HNRNPA1, UBC, ANXA6, EEF1A1, GNA11, HNRNPH1, GNAI2, TPP1, ABLIM3, SAFB2,
HSPA8, NDUFA9, COX5A, SHMT2, HLA-A, ATAD3A, AP2M1, RPL3, MYL6, RPL18, ACTN1, AP2S1, VTN, SLC46A1, LIMA1, KRT7, SMU1, CSPG4, EIF4A3, DHX9, SHC1, WDR1, HGSNAT, SPTAN1, ENG,
ATP6V0A2, CTTN, LMNA, ICAM2, SCARB2, TPM2, SPTBN1, MYO3B, RPS5, REPS1, NDUFS5, PDIA6, MUC13, GLMP, SPPL2A, TUBB3, RPS28, VDAC3, XRCC6, KRT8, ARPC3, KRT17, ARPC1A, ATP1B3, TPM1,
COX6C, DAB2, NPM1, RPS18, ALDOC, LMO7, SORL1, GNAZ, PTPRJ, SYT2, ACTG2, SLC43A3, CPM, NDUFV1, AP2B1, MATR3, RPS14, SLC6A8, GSTM3, CEP170, RPL35A, ACTN4, EPB41L3, RPL31, ACTG1,
STXBP1, DPYSL2, NEGR1, DAG1, ARPC4, DYNLL1, SLC12A2, GRB2, SLC7A1, GSN, RPL23A, MPRIP, EMP1, GPM6A, S100A6, HNRNPK, SLC1A5, UQCRC2, SNAP25, RPL24, ITPR3, RAB10, CAPZB, CD9, PLEKHA6,
STX1B, RPL27A, CD40, LNPEP, HADHB, DUT, GNAO1, EEF2, LGALS3, SRP14, EMP3, HSPA5, PDLIM7, RPS3, CLDND1, NTM, DLD, PCMT1, UGDH, CD8A, TUBA1B, PRMT5, PABPC1, SEPTIN7, RPL4,
CBLB, HNRNPU, SNX9, MYO1A, EIF4A1, COX6A1, RPL23, RPS13, TUFM, PLP1, NPTN, TFAP2A, CD63, FLNA, SERPINH1, IQGAP1, GSTM1, NCR1, RPL12, RPS16, IPO7, H2BC9, SLC3A2, CFL1, SOS1,
NDUFS1, FAP, MYO1C, MUC2, GAPDH, SLC25A4, CLTA, HSPA1L, HCLS1, LGALS4, GMFB, GFAP, SPECC1, COX5B, SSBP1, RCC2, NCR3, SLC36A4, PTPN11, TMED2, DIRAS2, MYH14, CNP, PROCR, DDX39B,
FBN2, ACTR2, LRRFIP2, H2AC19, NDUFA13, TPM3, DLST, SLC15A4, PPIA, LAMP1, PRKDC, RPS26, ADGRL4, RPS8, HSPD1, OPCML, ACTR3, TUBA4A, RPS25, MPZL2, PPP1R9B, LUC7L2, CORO1B, ATP5F1A, HSP90AB1,
PTBP1, ILF3, RPL36, NRF1, RPL7, DNAJA2, THY1, SYPL1, CCM2L, VDAC1, DDX5, PHGDH, NONO, AP1B1, MYH10, TSPAN3, RPL27, CLTC, FSCN1, STX1A, PPP3CA, PRNP, HTT, GNB2, LAMP2,
SIRPA, HSPA9, GNAI3, RBBP7, SYNPO, CD276, BSG, TMEM87A, PRDX1, C9, L1CAM, UQCRC1, SRC, UACA, SMARCA5, RUVBL2, SRSF10, NDUFS3, ARPC2, SLCO3A1, RPL10, GNB1, P4HB, AP2A1, IL1RAPL1,
PLEC, MYO1B, BCLAF1, DSG2, STN1, SLC25A3, PLS3, RPLP2, SRP9, RPS3A, CORO1C, UQCRH, NUCLEOLIN, VDAC2, MS4A5, PKM, CAMK2D, RAC1, FLII, THRAP3, RPS9, SLC29A1, SLC25A12, RPL21, NDUFB9,
KRT18, HTRA1, RACGAP1, CD47, CLINT1, CFTR, BASP1, TUBB, TFRC, VAV3, COX6B1, UBB, LANCL1, PACC1, H3C2, PPFIA3, RPL26, FOLR1, DDX6, MYH9, EEF1G, RPS15A, SMAD4, CFL2, SLC11A2,
VAV2, PPP1R12A, CYC1, DAPK3, JCHAIN, ARPC5, SCIN, CAV1, ACTC1, PPP1CB, C8A, RAI14, SNRPD2, GSTP1, CBR1, EPS8, FLOT2, PLXNB2, MYO6, HNRNPF, SH3BGRL2, ATP2A3, HNRNPH2, PPP6R3, CDH1,
RPS20, ITGA5, EGFR, GRWD1, ITGB1, H4C6, YWHAG, NDUFB10, MYL12A, PLPP2, ANXA2, PAN2, CNTN1, MPZL1, PAWR, RPS11, TMOD3, TUBB4B, EPCAM, ABLIM1, RPS23, CA4, HSPB1, CD109, SPECC1L,
NPC1, CD44, IMPDH2, DST, SLC9A7, TMED10, MYO18A, CD55, RUVBL1, TMEM181, HNRNPA2B1, EPPK1
